microRNA set: KEAP1
Species: Homo sapiens
Database: miEAA, NPInter mature

microRNAs (24):
hsa-miR-875-3p hsa-miR-4271 hsa-miR-502-3p hsa-miR-7-2-3p hsa-miR-2110 hsa-miR-7-1-3p hsa-miR-626 hsa-miR-890 hsa-miR-3065-3p hsa-miR-296-3p hsa-miR-432-3p hsa-miR-4292 hsa-miR-3148 hsa-miR-505-3p hsa-miR-421 hsa-miR-491-3p hsa-miR-3189-3p hsa-miR-512-3p hsa-miR-92a-2-5p hsa-miR-409-3p hsa-miR-362-3p hsa-miR-511-5p hsa-miR-200a-3p hsa-miR-141-3p
